# quaternary

Organism: Homo sapiens
Source: Harmonizome dataset GeneRIF Biological Term Annotations
Set type: biological term
Association: gene-biological term associations from literature-supported statements describing functions of genes
Measurement: association by literature curation

Genes (72):
PRDX1, SLC2A1, TOPBP1, NAE1, DNAJB4, SOD1, APP, HBB, IGL, ITGB1, IL2RG, HP, ABCA1, IL6ST, COL4A4, COL4A5, BIN1, CRYAA, HNP1, DNAJA1, SLC12A7, PLN, RAD54B, IL2RB, DPYSL2,
SLC26A5, IL2, RAD52, UBA3, LIFR, PANX1, GLRA1, ATP2A1, AQP1, TK1, PNP, SOS2, UGDH, TP73, CLCNKA, STAT1, TTR, GTF2A1, VWF, IL17A, NEDD8, HTR3A, TRPM8, SULT1A1, MBL2,
IL15, PTX3, CLCNKB, CEACAM1, CRYAB, TOMM40, CRYBB2, GRB2, CERT1, QSOX1, TBP, HBA1, MYBPC2, IL2RA, TP53, GTF2E1, PANX2, AKT1, PRKCA, COL4A3, PRKCB, GTF2E2
